# regulation of synapse structure or activity

Organism: Sus scrofa
Source: Gene Ontology annotations
Aspect: biological process
Evidence codes: IBA biological aspect of ancestor; ISS sequence or structural similarity

Any process that modulates the physical form or the activity of a synapse, the junction between a neuron and a target (neuron, muscle, or secretory cell).

Genes annotated directly (4):
- APP (amyloid beta precursor protein): involved in, ISS
- SLC17A6 (solute carrier family 17 member 6): involved in, IBA
- SLC17A7 (solute carrier family 17 member 7): involved in, IBA
- SLC17A8 (solute carrier family 17 member 8): involved in, IBA

Further genes annotated to more specific terms (168):
ABHD17A, ABHD17B, ABHD17C, ABL1, ADAM10, ADGRB3, APOE, ARF4, ARHGAP32, ARHGAP33, ARHGAP4, ARHGAP44, ARHGEF15, C1QL1, C1QL2, CACNA2D3, CAMKV, CAPRIN1, CAPRIN2, CARMIL3, CASKIN1, CBLN1, CCDC141, CDC20, CDC42,
CDH2, CDK5R1, CDKL5, CHRNA7, CLN3, CLSTN2, CLSTN3, CNTNAP1, CNTNAP4, CPEB3, CRTAC1, CTNNB1, CTTNBP2, CUX2, DAB2IP, DACT1, DCTN1, DCX, DGKB, DISC1, DLG5, DLGAP4, DOCK10, DVL1, EFNA1,
EFNA5, EGLN1, EIF4G1, EPHA4, EPHA7, EPHB1, EPHB2, EPHB3, FGF22, FGF7, FYN, FZD1, GHRL, GNA13, GPC4, GPR158, GPRASP3, GRID1, GRID2, HSPA8, ICAM5, IGSF9, IL1RAP, IL1RAPL1, IL1RAPL2,
INS, IQSEC2, ITGB1, KCNK13, KIF5B, KLK8, LHFPL4, LIN7A, LIN7B, LRFN2, LRFN4, LRFN5, LRP4, LRRC4B, LRRK2, LRRTM3, LSAMP, LZTS3, MAP1B, MARK1, MDGA1, MEF2C, MYCBP2, NAE1, NEDD4,
NEDD8, NEFL, NEGR1, NEURL1, NEUROD2, NLGN1, NRP2, NTM, NTNG2, OGT, OPCML, PAFAH1B1, PDXP, PDZD11, PLPPR4, PLXNC1, PPFIA2, PPP1R9B, PRICKLE1, PSEN1, PTK2B, PTPN13, PTPRO, RAB17, RAC3,
RAP2A, RAPGEF2, RHOA, RPS6KA5, RTN4, RTN4R, S1PR2, SDC2, SEMA3F, SEMA4A, SEMA4C, SEMA4D, SEMA7A, SETD5, SLITRK1, SLITRK2, SLITRK3, SLITRK4, SLITRK5, SLITRK6, SNCA, SPARC, SRCIN1, SRGAP1, SRGAP2,
SRGAP3, SRPX2, SYNDIG1, TANC1, TANC2, TNF, TREM2, TUBB, UBE2M, UBE3B, VANGL2, VHL, VPS35, VSTM5, WNT3A, WNT5A, WNT7A, YWHAZ

Identifier: GO:0050803
Parent terms: is a regulation of biological quality
Child terms with annotated genes: regulation of synapse organization (168); regulation of synaptic activity (1)
